Disease: alcohol-related neurodevelopmental disorder
Species: Saccharomyces cerevisiae S288C
Database: Alliance of Genome Resources disease annotations
Description: A fetal alcohol spectrum disorder that results in central nervous system dysfunction and behavioral and/or cognitive deficits due to prenatal alcohol exposure.
Identifier: DOID:0050667
Synonyms: ARND; static encephalopathy
Parent terms: is a fetal alcohol spectrum disorder
Evidence codes: IEA electronic annotation

Associated genes (3):
- PHO87 (SPX domain-containing inorganic phosphate transporter): implicated via orthology, IEA based on Indy (Dme)
- PHO90 (SPX domain-containing inorganic phosphate transporter): implicated via orthology, IEA based on Indy (Dme)
- PHO91 (Pho91p): implicated via orthology, IEA based on Indy (Dme)
